GO term: protein N-terminal-serine acetyltransferase activity
Species: Drosophila melanogaster
Database: Gene Ontology annotations
Description: Catalysis of the reaction: acetyl-CoA + N-terminal L-seryl-[protein] = CoA + H+ + N-terminal Nalpha-acetyl-L-seryl-[protein].
Identifier: GO:1990189
Synonyms: peptide-serine-alpha-N-acetyltransferase activity
Parent terms: is a protein-N-terminal amino-acid acetyltransferase activity
Aspect: molecular function
Evidence codes: IBA biological aspect of ancestor; IEA electronic annotation

Genes annotated directly (1):
- Naa40 (N(alpha)-acetyltransferase 40): enables, IEA; IBA
